GO term: neuromuscular process controlling balance
Species: Xenopus laevis
Database: Gene Ontology annotations
Description: Any process that an organism uses to control its balance, the orientation of the organism (or the head of the organism) in relation to the source of gravity. In humans and animals, balance is perceived through visual cues, the labyrinth system of the inner ears and information from skin pressure receptors and muscle and joint receptors.
Identifier: GO:0050885
Parent terms: is a neuromuscular process
Child terms with annotated genes: equilibrioception (2)
Aspect: biological process
Evidence codes: IEA electronic annotation

Genes annotated directly (1):
- ush1c.S (USH1 protein network component harmonin S homeolog): acts upstream of or within, IEA

Further genes annotated to more specific terms (2):
ush1g.L, ush1g.S
